Organism: Homo sapiens
Source: Harmonizome dataset DGIdb Drug Targets 2026
Set type: drug
Association: protein-drug associations by data aggregation and curation
Measurement: association by data aggregation

Genes (9):
PAX8, TSHR, POLB, GLP1R, SMAD3, ATXN2, IDH1, NFE2L2, AR

Gene set: LASALOCID A SODIUM
Link: https://dgidb.org/results?searchType=drug&searchTerms=LASALOCID A SODIUM
